microRNA set: Myxoid Liposarcoma
Species: Homo sapiens
Database: miEAA, HMDD precursor

microRNAs (1):
- hsa-mir-135b
